Gene set: GOBP_RESPONSE_TO_AUDITORY_STIMULUS
Species: Mus musculus
Database: MSigDB 2026.2.Mm, GO biological process
Description: response to auditory stimulus
Exact source: GO:0010996

Members (36):
Kcnq2, AU040320, Shank3, Chrna9, Atp1a2, Abl2, Kcnq3, Nrxn1, Otof, Tacr1, Slc26a5, Gap43, Cntnap2, Tifab, Atp8a2, Slc1a3, Scn11a, Foxp2, Chrna10, Drd2, Atoh7, Htt, Ercc8, D130043K22Rik, Usp53,
Neurog1, Ucn, Mdk, Xpc, Slitrk6, Calb1, Nrxn2, Ptn, Kcnc1, Stra6, Abhd12
